SIM2
Homo sapiens, miEAA, NPInter mature

microRNAs (12):
- hsa-miR-129-2-3p
- hsa-miR-125a-3p
- hsa-miR-708-3p
- hsa-miR-299-3p
- hsa-miR-330-3p
- hsa-miR-125b-5p
- hsa-miR-4319
- hsa-miR-744-3p
- hsa-miR-613
- hsa-miR-129-5p
- hsa-miR-28-3p
- hsa-miR-3139
